Gene set: 17273163-Supp1b
Species: Homo sapiens
Database: Harmonizome dataset GeneSigDB Published Gene Signatures
Study: PMID:17273163
Link: http://genesigdb.org/genesigdb/signaturedetail.jsp?signatureId=17273163-Supp1b
Set type: PubMedID
Association: gene-PubMedID associations by PubMedID of publication reporting gene signature
Measurement: association by data aggregation

Genes (16):
- CYBB (cytochrome b-245 beta chain)
- DST (dystonin)
- EEF2 (eukaryotic translation elongation factor 2)
- GBP1 (guanylate binding protein 1)
- HNRNPA0 (heterogeneous nuclear ribonucleoprotein A0)
- KHDRBS1 (KH RNA binding domain containing, signal transduction associated 1)
- KRT15 (keratin 15)
- LGALS2 (galectin 2)
- MCM5 (minichromosome maintenance complex component 5)
- PEBP1 (phosphatidylethanolamine binding protein 1)
- S100A2 (S100 calcium binding protein A2)
- S100A8 (S100 calcium binding protein A8)
- SNHG32 (small nucleolar RNA host gene 32)
- SOX9 (SRY-box transcription factor 9)
- TFAM (transcription factor A, mitochondrial)
- TSPO (translocator protein)
